Organism: Homo sapiens
Source: Harmonizome dataset GO Biological Process Annotations
Set type: biological process
Association: gene-biological process associations from curated gene annotations
Measurement: association by literature curation

Genes (16):
DLST PIPOX SDSL SDS ALDH7A1 ASPA GOT1 OGDH DLD GCAT ASRGL1 AASS GOT2 SLC25A21 GCDH AADAT

Set: aspartate family amino acid catabolic process
The chemical reactions and pathways resulting in the breakdown of amino acids of the aspartate family, comprising asparagine, aspartate, lysine, methionine and threonine. (Gene Ontology, GO_0009068)
Link: http://amigo.geneontology.org/amigo/term/GO:0009068
